GO term: establishment or maintenance of neuroblast polarity
Species: Danio rerio
Database: Gene Ontology annotations
Description: Any cellular process that results in the specification, formation or maintenance of the apicobasal polarity of a neuroblast cell, a progenitor of the central nervous system.
Identifier: GO:0045196
Synonyms: establishment and/or maintenance of neuroblast cell polarity
Parent terms: is a establishment or maintenance of cell polarity; part of asymmetric neuroblast division
Aspect: biological process
Evidence codes: IMP mutant phenotype

Genes annotated directly (1):
- kcng4b (potassium voltage-gated channel modifier subfamily G member 4b): acts upstream of or within, IMP PMID:27729411
